PSMF1
Homo sapiens, Harmonizome dataset NURSA Protein-Protein Interactions

proteasome (prosome, macropain) inhibitor subunit 1 (PI31). The 26S proteasome is a multicatalytic proteinase complex with a highly ordered structure composed of 2 complexes, a 20S core and a 19S regulator. The 20S core is composed of 4 rings of 28 non-identical subunits; 2 rings are composed of 7 alpha subunits and 2 rings are composed of 7 beta subunits. The 19S regulator is composed of a base, which contains 6 ATPase subunits and 2 non-ATPase subunits, and a lid, which contains up to 10 non-ATPase subunits. Proteasomes are distributed throughout eukaryotic cells at a high concentration and cleave peptides in an ATP/ubiquitin-dependent process in a non-lysosomal pathway. An essential function of a modified proteasome, the immunoproteasome, is the processing of class I MHC peptides. This gene encodes a protein that inhibits the activation of the proteasome by the 11S and 19S regulators. Alternative transcript variants have been identified for this gene. [provided by RefSeq, Jul 2008] (NCBI Entrez Gene Database, 9491)

Link: http://www.ncbi.nlm.nih.gov/gene/9491
Set type: interacting protein
Association: protein-protein associations by co-occurrence of proteins in complexes recovered using IP-MS
Measurement: protein complex by immuno-precipitation followed by mass spectrometry

Genes (6):
CUL1, USP10, DIAPH1, LIMK1, ACTBL2, CAPRIN1
